Organism: Mus musculus
Source: miEAA, NPInter mature

microRNAs (11):
- mmu-miR-6410
- mmu-miR-6413
- mmu-miR-6361
- mmu-miR-186-5p
- mmu-miR-423-3p
- mmu-miR-449a-5p
- mmu-miR-24-3p
- mmu-miR-449c-5p
- mmu-miR-6921-5p
- mmu-miR-5124b
- mmu-miR-6369

microRNA set: NONMMUG043963
